# B-WICH complex

Organism: Sus scrofa
Source: Gene Ontology annotations
Aspect: cellular component
Evidence codes: IBA biological aspect of ancestor; IEA electronic annotation

A chromatin remodeling complex that positively regulates histone H3 acetylation, in particular H3K9, by recruiting histone acetyltransferases to rDNA gene regions. Located in the nucleolus where it assembles on RNA Polymerase I (Pol I) and possibly on RNA Polymerase III (Pol III) promoter and coding regions during early G1 phase and activates the post-initiation phases of Pol I transcription. May also activate RNA Polymerase II (Pol II) gene transcription. In mammals, B-WICH contains the WICH complex core of BAZ1B and SMARCA5, additional protein subunits and possibly rRNAs. Although it contains several catalytic subunits it is not clear which functions are carried out by the complex itself.

Genes annotated directly (1):
- DEK (DEK proto-oncogene): part of, IBA

Genes annotated directly: part of, IEA (4):
BAZ1B, DDX21, MYBBP1A, SMARCA5

Identifier: GO:0110016
Parent terms: is a SWI/SNF superfamily-type complex; part of nucleolus
